Organism: Homo sapiens
Source: Probes & Drugs

Targets (10):
- KAT6B (lysine acetyltransferase 6B): biochemical pActivity 4.96
- KAT2A (lysine acetyltransferase 2A): cellular pActivity 4.32
- KAT5 (lysine acetyltransferase 5): biochemical pActivity 4.74; cellular pActivity 4.43
- KAT2B (lysine acetyltransferase 2B): cellular pActivity 4.41
- EP300 (EP300 lysine acetyltransferase): inhibitor; biochemical pActivity 6.4; cellular pActivity 5.8
- HDAC2 (histone deacetylase 2): biochemical pActivity 5.16
- KAT7 (lysine acetyltransferase 7): biochemical pActivity 5.11
- HDAC3 (histone deacetylase 3): biochemical pActivity 5.16
- HDAC6 (histone deacetylase 6): biochemical pActivity 5.16
- KAT6A (lysine acetyltransferase 6A): biochemical pActivity 4.82

Compound: C646
